# Lesch-Nyhan syndrome

Organism: Danio rerio
Source: Alliance of Genome Resources disease annotations
Evidence codes: IEA electronic annotation

A purine-pyrimidine metabolic disorder characterized by mental retardation, spastic cerebral palsy, choreoathetosis, uric acid urinary stones, and self-destructive biting of fingers and lips that has material basis in mutation in the HPRT1 gene on chromosome Xq26.

Associated genes (3):
- aprt (adenine phosphoribosyltransferase): implicated via orthology, IEA based on Aprt (Dme)
- hprt1 (hypoxanthine phosphoribosyltransferase 1): implicated via orthology, IEA based on HPRT1 (Hsa), Hprt1 (Mmu)
- xdh (xanthine dehydrogenase): implicated via orthology, IEA based on XDH (Hsa)

Identifier: DOID:1919
Synonyms: choreoathetosis self mutilation hyperuricemia syndrome; choreoathetosis self mutilation syndrome; choreoathetosis self-mutilation syndromes; complete HGPRT deficiency disease; complete HPRT deficiencies; complete HPRT deficiency
Parent terms: is a X-linked recessive disease; is a syndrome; is a purine-pyrimidine metabolic disorder; is a Metabolic Brain Diseases, Inborn; is a X-Linked Intellectual Developmental Disorders
